Organism: Homo sapiens
Source: SMPDB, Enrichment Map gene sets

Genes (6):
- ppsA
- FBP1 (fructose-bisphosphatase 1)
- eno
- pgi
- tpiA
- PRKG1 (protein kinase cGMP-dependent 1)

Pathway: Glycerol Metabolism
Identifier: SMP0121309
